microRNA set: positive regulation of interleukin-1-mediated signaling pathway (GO:2000661)
Species: Mus musculus
Database: miEAA, GO Annotations indirect mature

microRNAs (4):
mmu-miR-135b-5p, mmu-miR-205-5p, mmu-miR-324-3p, mmu-miR-703
